Relations of Homo sapiens DPYSL5 in MSigDB transcription factor motif sets, through Pathway Commons

DPYSL5 has its expression controlled by EBF2; FOXO4; LEF1; MYOD1; OR5I1; PAX4; PITX2; RFX1; RUNX2; SOX9; TCF3.